Organism: Homo sapiens
Source: GeneSigDB
Tissue: Kidney
Study organism: Human
Platform: Custom cDNA Array
Source paper: PMID 15302496, Table21

Genes (19):
- MXRA5 (matrix remodeling associated 5)
- DAPL1 (death associated protein like 1)
- COL12A1 (collagen type XII alpha 1 chain)
- HOXA11 (homeobox A11)
- DACH1 (dachshund family transcription factor 1)
- IGSF9 (immunoglobulin superfamily member 9)
- POSTN (periostin)
- SGK1 (serum/glucocorticoid regulated kinase 1)
- CRABP1 (cellular retinoic acid binding protein 1)
- ITGA10 (integrin subunit alpha 10)
- JCAD (junctional cadherin 5 associated)
- BST2 (bone marrow stromal cell antigen 2)
- SPRY4 (sprouty RTK signaling antagonist 4)
- ACVR2B (activin A receptor type 2B)
- CPA3 (carboxypeptidase A3)
- MYO10 (myosin X)
- FN1 (fibronectin 1)
- PTPRF (protein tyrosine phosphatase receptor type F)
- UCHL1 (ubiquitin C-terminal hydrolase L1)

Signature: Kidney_Sugimura04_30genes_MesoblasticNephromaVsWilmsTumors
Table 2. Differentially expressed genes in mesoblastic nephroma compared with Wilms tumors Fifteen differentially overexpressed or underexpressed cDNA in mesoblastic nephroma are listed. They are significantly more highly or lower expressed in mesoblastic nephroma than in 15 Wilms tumors. The fold change indicates that mesoblastic nephroma has a relatively higher or lower expression of this fold change compared with 15 Wilms tumors.
